Transcription factor: sima (similar)
Species: Drosophila melanogaster
Database: TFLink, small- and large-scale evidence

Targets (10):
- CG8079 (uncharacterized protein)
- CHMP2B (Charged multivesicular body protein 2b)
- Chro (Chromator)
- HmgZ (HMG protein Z)
- mRpL41 (mitochondrial ribosomal protein L41)
- ph-p (polyhomeotic proximal)
- Rtnl1 (Reticulon-like1)
- Rtnl1-RD
- Ssl1 (Suppressor of stem-loop mutation)
- Tcs5 (Threonyl-carbamoyl synthesis 5)
